Set: regulation of homeostatic process
Species: Homo sapiens
Database: Harmonizome dataset GO Biological Process Annotations 2015
Description: Any process that modulates the frequency, rate, or extent of a homeostatic process. (Gene Ontology, GO_0032844)
Link: http://amigo.geneontology.org/amigo/term/GO:0032844
Set type: biological process

Genes (315):
ID2 CACNA1G CRH C1QTNF12 TNKS SIDT2 KDM1A UCP2 CEMIP BCL2 ACVR2A HTR2C EPO XCL1 PLA2G6 NPR1 TAL1 BMP8A ISG15 INPP5K TNFRSF11B CXCL9 HMGCR TAC1 F2R
SPP1 ERCC4 NPC1 NR1H2 LTBP3 NRXN1 LYN DRD2 SPX NPSR1 DHRS7C HTR2B PRKCE PLN STX4 GCLM AGT MLXIPL LRRK2 CA2 AVP COMT DRD1 YLPM1 CACNA1C
CXCL11 CSF1R IL2RA GSTO1 STAT5A CD74 PPARGC1B FHL1 P2RX7 EDN1 GCLC LRP6 MCOLN1 ATRX CAV3 ZNF16 TSPO BRSK2 LCK PIM3 BAX EDNRB SLC22A5 DHX36 KNG1
TERF2 ALOX12 FOXA2 GCG GATA2 ANXA1 GPD1L PIF1 KLF13 FKBP1A TNFRSF11A SRI TERF1 PTPN3 ERO1A PTPRC CALCA FOXO1 OGA CORO1A HCAR2 TNF SCN3B ITGB3 SYK
ADAM17 CD38 RIPK3 SLC25A23 IBTK ANK3 HSH2D CLIC2 FOXO3 FSHB DIAPH1 BDKRB1 ITPR1 P2RX4 CNR1 ANK2 IFI6 AP3D1 DCSTAMP CAMK2D ZFPM1 TSC22D3 CLTRN TGFB2 PLCG1
SMAD7 RORA ADORA1 HTR2A OXT LACRT RYR1 PPARGC1A NR1D2 SMAP1 ATG5 NPFF P2RX5 PDE4D XCR1 FCER1G S1PR1 CCR5 PDPK1 RANGRF GPLD1 MC4R FCRL5 CCK METRNL
BAK1 THY1 FGFR4 CASQ1 NOS1 ADCYAP1R1 ETS1 EFNA5 SLC8A1 ARRB1 AGTR1 AKAP6 IAPP TGFB1 ARRDC3 P2RX3 IL13 NOL3 NR1D1 NEUROD1 EDNRA SLC30A2 GPR68 PRKACA TMEM64
CHERP MLLT11 C2CD2L ATP1A2 NDUFAF2 AVPR1A CCR7 NPPB PTK2B HIF1A FGF12 CCL3 PHPT1 PRKAA2 MIF WNK3 FKBP1B LMO2 TNFSF11 PTGS2 WNK2 CD19 PTGER3 POT1 GSTM2
CARTPT IL20RA PASK PPP3CB TINF2 BCL10 IL1B CORIN CASQ2 NF1 ACVR1B PDK4 SLC30A3 NGF HMGB2 SENP1 SRC PLCG2 HRC ATP6AP1 TPCN2 GJA1 ANKRD54 PLA2G1B TACR1
CAPN3 DRD3 ADA SCN10A HNF4A UBASH3B SEC24A MYOC GPAM SNCA STAT5B MS4A2 UTS2R SCN5A GPER1 MAPK14 ACD ABL1 CXCL10 NR1H3 CDK6 CSK HOXA5 CYBA PKD2
HCN4 FLCN TCF7L2 PML MYC SCN2B P2RX2 ERCC1 F2RL3 FGF2 LDLR CCL19 TERF2IP SLC27A1 TRPC1 LDB1 NEDD4L PRKAA1 TNKS2 CDK16 DDIT3 TNFAIP3 SREBF2 UTS2 TFRC
SPI1 SGIP1 NCKAP1L TRDN SIGLEC15 SCN1B CAV1 BAD EPHA5 CXCR2 F2 GATA1 OXCT1 UMOD SYBU BGLAP STXBP4 CCL21 SLC30A4 RYR2 GJA5 RACK1 ADRA2A LRP5 CA7
AVPR2 TRPC3 MAFB PTPN6 KITLG RBFOX2 PPP2R3C IL2 ARNT ADAM8 SLC30A8 FADD AGTR2 DMD INHBA
